Cholesterol
Homo sapiens, Enrichr library Metabolomics Workbench Metabolites 2022

Set type: enzymes and proteins linked to a metabolite
Resource: https://www.metabolomicsworkbench.org/

Genes (10):
- CYP11A1 (cytochrome P450 family 11 subfamily A member 1)
- CYP27A1 (cytochrome P450 family 27 subfamily A member 1)
- CYP46A1 (cytochrome P450 family 46 subfamily A member 1)
- CYP7A1 (cytochrome P450 family 7 subfamily A member 1)
- DHCR24 (24-dehydrocholesterol reductase)
- DHCR7 (7-dehydrocholesterol reductase)
- LIPA (lipase A, lysosomal acid type)
- SOAT1 (sterol O-acyltransferase 1)
- STS (steroid sulfatase)
- SULT2B1 (sulfotransferase family 2B member 1)
